Organism: Mus musculus
Source: Alliance of Genome Resources disease annotations
Evidence codes: IEA electronic annotation

Associated genes (1):
- Gdf9 (growth differentiation factor 9): implicated via orthology, IEA based on GDF9 (Hsa)

Disease: primary ovarian insufficiency 14
A primary ovarian insufficiency that has material basis in homozygous mutation in the GDF9 gene on chromosome 5q31.
Identifier: DOID:0080871
Synonyms: POF14; premature ovarian failure 14
Parent terms: is a autosomal recessive disease; is a primary ovarian insufficiency
